Organism: Homo sapiens
Source: Harmonizome dataset CCLE Cell Line Gene Mutation Profiles
Set type: cell line
Association: gene-cell line associations by mutation of gene in cell line
Measurement: gene mutation by hybrid capture sequencing

Genes (84):
MAML3, NPM1, MYD88, NCAM1, NEK3, PMS1, BCL2, ADAM12, CNTN6, LRP6, MAP3K1, ILK, NPR1, MAP3K14, GRK4, GRIA3, MAPKAPK3, VEGFC, PIP4K2A, ADGRG4, CREBBP, ADAM17, CHD1, ERBB4, RECQL4,
EP300, TOX3, LETM2, TMEM123, PAX3, ALPK1, TTL, TP53, AKAP12, FBN2, TLR4, CDH2, CLTCL1, EPHA2, TTN, OLFM4, FN1, PRKCE, TOP1, ITGB1, CEP43, CDK11B, INHBA, PGR, GRK7,
NSD2, HERC2, FSCB, FLNC, BRD2, PRKDC, MEF2A, REL, PRKCA, AAK1, LRRC7, EPHA6, ITPR2, ALPK2, ADAM28, FLI1, NLRP6, TRIM33, GUCY2C, NEK4, DYRK1A, LAMA1, BMPR2, MAF, NEK9,
PPP1R3A, NR1H2, PDE4DIP, PIK3C2G, ITPR1, KLK7, SHC1, NLRP3, MAP3K5

Gene list: SUDHL6
